Colorectum
Homo sapiens, Enrichr library Jensen TISSUES

Set type: genes or proteins expressed in a tissue or cell type
Resource: http://tissues.jensenlab.org/

Genes (39):
WIF1, TNFSF10, SCT, TNFRSF10B, SLC10A2, GAST, POLE, CACNA1G, HPGD, ATP4A, APBA2, SIL1, APC, MSH3, MLN, DCC, DNMT3B, NEUROG1, PLAUR, AFAP1, HSA-MIR-143-3P, DIABLO, PIK3CA, MGMT, PROM1,
CHFR, APBA1, MACC1, HSA-MIR-145-5P, FHIT, ATP12A, CEACAM7, REEP5, ARHGEF4, SFRP1, ZEB1, XRCC1, ERCC1, HSA-MIR-92A-3P
